# Intestinal Polyps

Organism: Homo sapiens
Source: DisGeNET, all sources
Class: Anatomical Abnormality

Score 0.3 or more (5):
APC, PTGS2, CCND1, JUN, PTGS1

Score 0.1 to 0.3 (1):
MTOR

Score below 0.1, mostly text-mined (42):
CDX2 CTNNB1 GUCA2A VEGFA CNNM4 AKR1B1 KLF5 CASP3 KRIT1 EGF GABPA MSTN GUCA2B IL6 MCC MSH2 MT-CO2 NAGLU NFE2L2 PLA2G1B PLA2G2A PPARD ATXN1 SCN7A SPP1
STK11 TNF YWHAZ LEPQTL1 DCLK1 GDF15 SEPTIN9 DICER1 FOXP3 IL23A NBAS DIABLO RAB25 NKD1 IL23R PLB1 MTCO2P12

UMLS: C0021846
